Organism: Macaca mulatta
Source: Gene Ontology annotations
Aspect: cellular component
Evidence codes: IBA biological aspect of ancestor; IEA electronic annotation

Genes annotated directly (6):
- ADD2 (adducin 2): part of, IEA
- CAPZA1: part of, IEA; IBA
- CAPZA2: part of, IEA; IBA
- CAPZA3: part of, IBA; IEA
- CAPZB: part of, IEA; IBA
- MTPN (myotrophin): part of, IEA

GO term: F-actin capping protein complex
A heterodimer consisting of alpha and beta subunits that binds to and caps the barbed ends of actin filaments, thereby regulating the polymerization of actin monomers but not severing actin filaments.
Identifier: GO:0008290
Parent terms: is a protein-containing complex; part of actin cytoskeleton
